Phenotype: swimming
Organism: Danio rerio
Source: ZFIN single-gene phenotypes, by affected structure or process
Aspect: biological process
Self-propelled movement of an organism from one location to another through water, often by means of active fin movement.
Identifier: GO:0036268
Parent terms: is a locomotion

Genes whose perturbation gives this phenotype (188):
- abcc6a: (disrupted) abcc6a<cmg52/cmg52> ZDB-PUB-180722-16; (disrupted) abcc6a<sa963/sa963> ZDB-PUB-180722-16
- abcc9: (decreased process quality) abcc9<hu11838/hu11838> ZDB-PUB-191003-4
- actc1b: (decreased process quality) WT + MO1-actc1b ZDB-PUB-150502-3; (decreased process quality) WT + MO2-actc1b ZDB-PUB-150502-3
- aff3: (decreased linear velocity) AB + CRISPR1-aff3 + CRISPR2-aff3 ZDB-PUB-240530-11
- akt3a: (increased linear velocity) akt3a<a229/a229> ZDB-PUB-190402-7; (decreased frequency) akt3a<a229/a229> ZDB-PUB-190402-7; (increased spatial extent of a process) akt3a<a229/a229> ZDB-PUB-190402-7
- akt3b: (decreased frequency) akt3b<a230/a230> ZDB-PUB-190402-7; (increased linear velocity) akt3b<a230/a230> ZDB-PUB-190402-7; (increased spatial extent of a process) akt3b<a230/a230> ZDB-PUB-190402-7
- aldh7a1: (decreased occurrence) aldh7a1<zf2074/zf2074> ZDB-PUB-171021-2; (decreased duration) aldh7a1<zf2074/zf2074> ZDB-PUB-171021-2
- ambra1a: (process quality) AB + MO1-ambra1a ZDB-PUB-140613-2; (increased linear velocity) ambra1a<a223/a223> ZDB-PUB-190402-7; (increased spatial extent of a process) ambra1a<a223/a223> ZDB-PUB-190402-7; 1 more
- ambra1b: (process quality) AB + MO1-ambra1b ZDB-PUB-140613-2; (decreased frequency) ambra1b<a224/a224> ZDB-PUB-190402-7; (increased spatial extent of a process) ambra1b<a224/a224> ZDB-PUB-190402-7; 1 more
- anp32e: (increased linear velocity) anp32e<a231/a231> ZDB-PUB-190402-7; (increased spatial extent of a process) anp32e<a231/a231> ZDB-PUB-190402-7
- arhgap1: (increased occurrence) arhgap1<a232/a232> ZDB-PUB-190402-7; (decreased frequency) arhgap1<a232/a232> ZDB-PUB-190402-7; (increased linear velocity) arhgap1<a232/a232> ZDB-PUB-190402-7; 1 more
- arl13b: (decreased process quality) AB + MO1-arl13b ZDB-PUB-200820-2
- arxa: (decreased linear velocity) arxa<s3005/s3005> ZDB-PUB-210605-3
- astn1: (decreased spatial extent of a process) astn1<a235/a235> ZDB-PUB-190402-7; (decreased linear velocity) astn1<a235/a235> ZDB-PUB-190402-7
- atg5: (decreased process quality) AB + MO1-atg5 ZDB-PUB-170921-9
- atp13a2: (occurrence) AB + MO1-atp13a2 ZDB-PUB-121121-18
- atxn7: (decreased linear velocity) atxn7<a236/a236> ZDB-PUB-190402-7; (increased frequency) atxn7<a236/a236> ZDB-PUB-190402-7; (decreased spatial extent of a process) atxn7<a236/a236> ZDB-PUB-190402-7
- b3galt6: (decreased efficacy) b3galt6<cmg20/cmg20> ZDB-PUB-201229-37; (decreased linear velocity) b3galt6<cmg20/cmg20> ZDB-PUB-201229-37
- badb: (decreased process quality) AB + MO4-badb ZDB-PUB-210603-2
- bag3: (decreased process quality) bag3<mnu10/+> (TL, TU) ZDB-PUB-201009-7; (decreased process quality) bag3<mnu10/mnu10> (TL, TU) ZDB-PUB-201009-7
- bcl11ba: (increased frequency) bcl11ba<a238/a238> ZDB-PUB-190402-7; (decreased occurrence) bcl11ba<a238/a238> ZDB-PUB-190402-7; (increased spatial extent of a process) bcl11ba<a238/a238> ZDB-PUB-190402-7; 1 more
- bcl11bb (BCL11 transcription factor B b): (increased spatial extent of a process) bcl11bb<a239/a239> ZDB-PUB-190402-7; (decreased occurrence) bcl11bb<a239/a239> ZDB-PUB-190402-7; (increased frequency) bcl11bb<a239/a239> ZDB-PUB-190402-7; 1 more
- borcs7: (decreased spatial extent of a process) borcs7<a240/a240> ZDB-PUB-190402-7; (decreased linear velocity) borcs7<a240/a240> ZDB-PUB-190402-7
- borcs8: (decreased duration) AB/TL + CRISPR1-borcs8 + CRISPR2-borcs8 + CRISPR3-borcs8 ZDB-PUB-231222-5; (decreased occurrence) AB/TL + CRISPR1-borcs8 + CRISPR2-borcs8 + CRISPR3-borcs8 ZDB-PUB-231222-5; (decreased linear velocity) AB/TL + CRISPR1-borcs8 + CRISPR2-borcs8 + CRISPR3-borcs8 ZDB-PUB-231222-5
- brsk2b (BR serine/threonine kinase 2b): (decreased linear velocity) brsk2b<zf3706/zf3706> (TU) ZDB-PUB-220628-9; (decreased linear velocity) brsk2b<zf3706/+> (TU) ZDB-PUB-220628-9
- ca10a: (process quality) AB/TL + MO2-ca10a ZDB-PUB-150729-2
- ca10b: (process quality) AB/TL + MO2-ca10b ZDB-PUB-150729-2
- cacna1aa: (decreased occurrence) AB + MO1-cacna1aa + MO2-cacna1aa ZDB-PUB-191227-1
- cacna1ab: (decreased process quality) cacna1ab<tb204a/tb204a> ZDB-PUB-130502-20
- cacna1c: (decreased linear velocity) cacna1c<a366/a366> ZDB-PUB-190402-7; (decreased spatial extent of a process) cacna1c<a366/a366> ZDB-PUB-190402-7; (decreased occurrence) cacna1c<a366/a366> ZDB-PUB-190402-7; 1 more
- cacna1ia: (increased linear velocity) cacna1ia<a245/a245> ZDB-PUB-190402-7; (increased spatial extent of a process) cacna1ia<a245/a245> ZDB-PUB-190402-7
- cacnb2a: (increased spatial extent of a process) cacnb2a<a246/a246> ZDB-PUB-190402-7; (increased occurrence) cacnb2a<a246/a246> ZDB-PUB-190402-7; (decreased frequency) cacnb2a<a246/a246> ZDB-PUB-190402-7; 1 more
- cacnb2b: (increased linear velocity) cacnb2b<a247/a247> ZDB-PUB-190402-7; (increased spatial extent of a process) cacnb2b<a247/a247> ZDB-PUB-190402-7; (decreased frequency) cacnb2b<a247/a247> ZDB-PUB-190402-7; 1 more
- cavin1b (caveolae associated protein 1b): (decreased occurrence) cavin1b<uq7rp/uq7rp> ZDB-PUB-170627-11
- cavin4b: (decreased process quality) cavin4b<s983/s983> ZDB-PUB-160614-5
- ccdc78: (disrupted) AB + MO1-ccdc78 ZDB-PUB-120724-21
- cdc6: (decreased rate) cdc6<tsu21cd/tsu21cd> ZDB-PUB-171007-1
- cdipt: (decreased linear velocity) cdipt<hsc158/hsc158> ZDB-PUB-200818-16
- cdnf: (increased linear velocity) cdnf<hki3/hki3> ZDB-PUB-200708-23
- chchd10: (decreased process quality) chchd10<mg4/mg4> (TL) ZDB-PUB-240912-7
- chd2: (process quality) WT + MO1-chd2 ZDB-PUB-131218-5
- chrm4a: (decreased spatial extent of a process) chrm4a<a248/a248> ZDB-PUB-190402-7; (decreased linear velocity) chrm4a<a248/a248> ZDB-PUB-190402-7; (increased occurrence) chrm4a<a248/a248> ZDB-PUB-190402-7; 1 more
- chrm4b: (increased frequency) chrm4b<a249/a249> ZDB-PUB-190402-7; (decreased spatial extent of a process) chrm4b<a249/a249> ZDB-PUB-190402-7; (decreased linear velocity) chrm4b<a249/a249> ZDB-PUB-190402-7; 1 more
- chst12a: (increased frequency) chst12a<a252/a252> ZDB-PUB-190402-7
- chst12b.1: (increased frequency) chst12b.1<a253/a253> ZDB-PUB-190402-7
- clcn3: (increased spatial extent of a process) clcn3<a251/a251> ZDB-PUB-190402-7; (increased linear velocity) clcn3<a251/a251> ZDB-PUB-190402-7; (decreased frequency) clcn3<a251/a251> ZDB-PUB-190402-7; 1 more
- cnnm2a: (increased frequency) cnnm2a<a357/a357> ZDB-PUB-190402-7; (decreased linear velocity) cnnm2a<a357/a357> ZDB-PUB-190402-7; (decreased spatial extent of a process) cnnm2a<a357/a357> ZDB-PUB-190402-7; 1 more
- cnnm2b (cyclin and CBS domain divalent metal cation transport mediator 2b): (decreased linear velocity) cnnm2b<a258/a258> ZDB-PUB-190402-7; (increased occurrence) cnnm2b<a258/a258> ZDB-PUB-190402-7; (decreased spatial extent of a process) cnnm2b<a258/a258> ZDB-PUB-190402-7; 1 more
- cntn2: (decreased duration) cntn2<zou20/zou20> ZDB-PUB-180520-6
- csmd1a: (decreased frequency) csmd1a<a255/a255> ZDB-PUB-190402-7
- csmd3a: (decreased frequency) csmd3a<a254/a254> ZDB-PUB-190402-7; (increased linear velocity) csmd3a<a254/a254> ZDB-PUB-190402-7; (increased spatial extent of a process) csmd3a<a254/a254> ZDB-PUB-190402-7
- cthrc1a: (decreased occurrence) mps1Tg + MO1-cthrc1a ZDB-PUB-210109-17
- ctr9: (absent process) AB + CRISPR1-ctr9 + CRISPR2-ctr9 + CRISPR3-ctr9 ZDB-PUB-220622-40
- cyp17a2: (decreased linear velocity) cyp17a2<zf3680/zf3680> (AB) ZDB-PUB-220624-2
- cyp20a1: (increased speed) TL + MO1-cyp20a1 ZDB-PUB-160209-9
- dbh: (decreased occurrence) dbh<ct806/ct806> (AB/TL) ZDB-PUB-171212-4
- dcdc2b: (disrupted) AB + MO3-dcdc2b ZDB-PUB-150121-4
- dctn1a: (decreased duration) dctn1a<m632/m632> ZDB-PUB-190712-11
- ddc: (decreased speed) AB/TU + MO1-ddc ZDB-PUB-130903-34
- depdc5: (decreased occurrence) depdc5<udm102/udm102> (TL) ZDB-PUB-180605-2
- dhrs12la: (decreased process quality) WT + MO1-dhrs12la ZDB-PUB-191110-8
- dldh: (decreased occurrence) dldh<cri3/cri3> (AB) ZDB-PUB-240821-5
- dmd: (decreased occurrence) dmd<ta222a/ta222a> ZDB-PUB-151126-3; (decreased occurrence) dmd<ta222a/ta222a> ZDB-PUB-170524-9
- dre-mir-137-1: (increased linear velocity) dre-mir-137-1<a368/a368> ZDB-PUB-190402-7; (increased spatial extent of a process) dre-mir-137-1<a368/a368> ZDB-PUB-190402-7; (decreased frequency) dre-mir-137-1<a368/a368> ZDB-PUB-190402-7
- dzank1: (disrupted) TL + MO2-dzank1 ZDB-PUB-151021-4; (disrupted) TL + MO1-dzank1 ZDB-PUB-151021-4
- egr1 (early growth response 1): (decreased frequency) egr1<a264/a264> ZDB-PUB-190402-7; (decreased spatial extent of a process) egr1<a264/a264> ZDB-PUB-190402-7; (decreased linear velocity) egr1<a264/a264> ZDB-PUB-190402-7
- eif2b2: (decreased occurrence) eif2b2<sa17223/sa17223> ZDB-PUB-201212-20
- eif2b5: (decreased occurrence) eif2b5<zc103/zc103> ZDB-PUB-240214-10; (decreased occurrence) eif2b5<zc102/zc102> ZDB-PUB-201212-20
- elavl4: (process quality) elavl4<os55/os55> (AB/TL) ZDB-PUB-171025-5; (decreased process quality) elavl4<os55/os55> (AB/TL) ZDB-PUB-171025-5
- elfn1a: (increased spatial extent of a process) elfn1a<a216/a216> ZDB-PUB-190402-7; (increased linear velocity) elfn1a<a216/a216> ZDB-PUB-190402-7; (decreased occurrence) elfn1a<a216/a216> ZDB-PUB-190402-7; 1 more
- elfn1b: (decreased occurrence) elfn1b<a217/a217> ZDB-PUB-190402-7; (increased linear velocity) elfn1b<a217/a217> ZDB-PUB-190402-7; (increased frequency) elfn1b<a217/a217> ZDB-PUB-190402-7; 1 more
- ep300a: (increased frequency) ep300a<a360/a360> ZDB-PUB-190402-7; (increased occurrence) ep300a<a360/a360> ZDB-PUB-190402-7; (increased spatial extent of a process) ep300a<a360/a360> ZDB-PUB-190402-7; 1 more
- ep300b: (increased occurrence) ep300b<a361/a361> ZDB-PUB-190402-7; (increased spatial extent of a process) ep300b<a361/a361> ZDB-PUB-190402-7; (increased frequency) ep300b<a361/a361> ZDB-PUB-190402-7; 1 more
- epm2a (EPM2A glucan phosphatase, laforin): (decreased linear velocity) epm2a<zf3794/zf3794> (AB) ZDB-PUB-250109-143
- exosc8: (disrupted) rw0Tg + MO2-exosc8 ZDB-PUB-140706-19; (disrupted) rw0Tg + MO1-exosc8 ZDB-PUB-140706-19
- fbxo7: (decreased rate) WT + MO1-fbxo7 ZDB-PUB-121121-37; (decreased rate) WT + MO2-fbxo7 ZDB-PUB-121121-37
- fes: (decreased frequency) fes<a265/a265> ZDB-PUB-190402-7
- fgf23: (decreased occurrence) fgf23<zf3214/zf3214> (AB) ZDB-PUB-190912-13; (decreased occurrence) fgf23<zf3215/zf3215> (TU) ZDB-PUB-190912-13
- fmr1: (increased spatial extent of a process) fmr1<sib7/sib7> (AB) ZDB-PUB-200213-5; (increased linear velocity) fmr1<sib7/sib7> (AB) ZDB-PUB-200213-5
- foxg1a: (decreased frequency) foxg1a<a266/a266> ZDB-PUB-190402-7; (increased occurrence) foxg1a<a266/a266> ZDB-PUB-190402-7; (increased spatial extent of a process) foxg1a<a266/a266> ZDB-PUB-190402-7; 1 more
- foxg1b: (decreased frequency) foxg1b<a267/a267> ZDB-PUB-190402-7; (increased occurrence) foxg1b<a267/a267> ZDB-PUB-190402-7; (increased linear velocity) foxg1b<a267/a267> ZDB-PUB-190402-7; 1 more
- fpgt: (decreased frequency) fpgt<a268/a268> ZDB-PUB-190402-7; (increased spatial extent of a process) fpgt<a268/a268> ZDB-PUB-190402-7; (increased linear velocity) fpgt<a268/a268> ZDB-PUB-190402-7
- gabra1 (gamma-aminobutyric acid type A receptor subunit alpha1): (decreased occurrence) gabra1<udm103/udm103> ZDB-PUB-181017-15
- gba1: (decreased process quality) gba1<sh391/sh391> (TL) ZDB-PUB-150918-13
- gdpd5a: (process quality) WT + MO1-gdpd5a ZDB-PUB-171206-2
- gigyf2: (decreased linear velocity) gigyf2<a273/a273> ZDB-PUB-190402-7; (decreased spatial extent of a process) gigyf2<a273/a273> ZDB-PUB-190402-7; (increased frequency) gigyf2<a273/a273> ZDB-PUB-190402-7
- gldc: (decreased occurrence) gldc<udm301/udm301> ZDB-PUB-181103-2
- glrx2: (disrupted) WT + MO1-glrx2 ZDB-PUB-111206-8
- glt8d1: (decreased frequency) glt8d1<a274/a274> ZDB-PUB-190402-7
- gpm6aa: (decreased frequency) gpm6aa<a275/a275> ZDB-PUB-190402-7; (increased occurrence) gpm6aa<a275/a275> ZDB-PUB-190402-7
- gpm6ab: (increased occurrence) gpm6ab<a276/a276> ZDB-PUB-190402-7; (decreased frequency) gpm6ab<a276/a276> ZDB-PUB-190402-7
- gramd1ba: (decreased spatial extent of a process) gramd1ba<a278/a278> ZDB-PUB-190402-7; (decreased linear velocity) gramd1ba<a278/a278> ZDB-PUB-190402-7; (increased frequency) gramd1ba<a278/a278> ZDB-PUB-190402-7
- gramd1bb (GRAM domain containing 1Bb): (decreased spatial extent of a process) gramd1bb<a277/a277> ZDB-PUB-190402-7; (decreased linear velocity) gramd1bb<a277/a277> ZDB-PUB-190402-7; (increased frequency) gramd1bb<a277/a277> ZDB-PUB-190402-7
- gria1a: (decreased linear velocity) gria1a<a375/a375> ZDB-PUB-190402-7; (increased occurrence) gria1a<a375/a375> ZDB-PUB-190402-7; (decreased spatial extent of a process) gria1a<a375/a375> ZDB-PUB-190402-7; 1 more
- gria1b (glutamate ionotropic receptor AMPA type subunit 1b): (increased frequency) gria1b<a377/a377> ZDB-PUB-190402-7; (increased occurrence) gria1b<a377/a377> ZDB-PUB-190402-7; (increased frequency) gria1b<a376/a376> ZDB-PUB-190402-7; 5 more
- grin2aa: (increased spatial extent of a process) grin2aa<a280/a280> ZDB-PUB-190402-7; (increased linear velocity) grin2aa<a280/a280> ZDB-PUB-190402-7; (increased occurrence) grin2aa<a280/a280> ZDB-PUB-190402-7
- grin2ab: (increased occurrence) grin2ab<a279/a279> ZDB-PUB-190402-7; (increased linear velocity) grin2ab<a279/a279> ZDB-PUB-190402-7; (increased spatial extent of a process) grin2ab<a279/a279> ZDB-PUB-190402-7
- grm3 (glutamate metabotropic receptor 3): (increased spatial extent of a process) grm3<a281/a281> ZDB-PUB-190402-7; (increased linear velocity) grm3<a281/a281> ZDB-PUB-190402-7
- grm8a: (decreased linear velocity) grm8a<wue102/wue102> ZDB-PUB-220701-2
- gtf3c3: (decreased occurrence) WT + CRISPR1-gtf3c3 + CRISPR2-gtf3c3 + CRISPR3-gtf3c3 ZDB-PUB-250305-20
- hcfc1a: (decreased occurrence) hcfc1a<co60/+> ZDB-PUB-200612-1
- hcn1: (increased spatial extent of a process) hcn1<a283/a283> ZDB-PUB-190402-7; (decreased occurrence) hcn1<a283/a283> ZDB-PUB-190402-7; (decreased frequency) hcn1<a283/a283> ZDB-PUB-190402-7; 1 more
- hrh3: (decreased linear velocity) hrh3<uol1/uol1> ZDB-PUB-200804-2; (decreased process quality) hrh3<hki2/hki2> ZDB-PUB-171019-2; (increased linear velocity) hrh3<uol1/uol1> ZDB-PUB-200804-2; 2 more
- insm1a: (decreased occurrence) ml2Tg + CRISPR1-insm1a ZDB-PUB-170913-4; (decreased rate) ml2Tg + CRISPR1-insm1a ZDB-PUB-170913-4
- ireb2: (decreased linear velocity) ireb2<a287/a287> ZDB-PUB-190402-7; (decreased spatial extent of a process) ireb2<a287/a287> ZDB-PUB-190402-7; (increased frequency) ireb2<a287/a287> ZDB-PUB-190402-7
- itgb1b: (decreased occurrence) itgb1b<pc35/pc35> (TU) ZDB-PUB-181220-11
- kcnh6a: (decreased rate) kcnh6a<tb218/tb218> ZDB-PUB-100625-24
- kirrel2: (disrupted) WT + MO4-kirrel3l ZDB-PUB-111122-36
- kl: (decreased occurrence) kl<zf3212/zf3212> (TU) ZDB-PUB-190912-13; (decreased linear velocity) kl<sa18644/sa18644> ZDB-PUB-210728-16; (decreased occurrence) kl<zf3213/zf3213> (AB) ZDB-PUB-190912-13
- kmt2e: (increased frequency) kmt2e<a226/a226> ZDB-PUB-190402-7; (decreased occurrence) kmt2e<a226/a226> ZDB-PUB-190402-7; (increased linear velocity) kmt2e<a226/a226> ZDB-PUB-190402-7; 1 more
- lama2: (decreased rate) lama2<cl501/cl501> (AB) ZDB-PUB-120907-20
- lamp2: (decreased occurrence) lamp2<xu082/xu082> (WIK) ZDB-PUB-190624-9
- lgi1a: (increased process quality) AB + MO3-lgi1a ZDB-PUB-190714-7; (increased linear velocity) AB + MO3-lgi1a ZDB-PUB-190714-7; (process quality) AB + MO3-lgi1a ZDB-PUB-190714-7
- lipf: (decreased linear velocity) lipf<ecn5/ecn5> (AB) ZDB-PUB-210611-8
- lnc.cnib1: (decreased linear velocity) lnc.cnib1<zf3098/+> ZDB-PUB-190528-12; (decreased linear velocity) lnc.cnib1<zf3099/+> ZDB-PUB-190528-12; (decreased occurrence) lnc.cnib1<zf3098/+> ZDB-PUB-190528-12; 1 more
- lpin1a: (decreased process quality) AB + MO2-lpin1a ZDB-PUB-210120-2; (decreased linear velocity) AB + MO2-lpin1a ZDB-PUB-210120-2
- lrrn3a: (decreased linear velocity) lrrn3a<a295/a295> ZDB-PUB-190402-7; (decreased spatial extent of a process) lrrn3a<a295/a295> ZDB-PUB-190402-7; (decreased occurrence) lrrn3a<a295/a295> ZDB-PUB-190402-7; 1 more
- lrrn3b: (decreased frequency) lrrn3b<a294/a294> ZDB-PUB-190402-7; (decreased linear velocity) lrrn3b<a294/a294> ZDB-PUB-190402-7; (decreased occurrence) lrrn3b<a294/a294> ZDB-PUB-190402-7; 1 more
- man2a2: (decreased spatial extent of a process) man2a2<a298/a298> ZDB-PUB-190402-7; (decreased linear velocity) man2a2<a298/a298> ZDB-PUB-190402-7; (decreased occurrence) man2a2<a298/a298> ZDB-PUB-190402-7; 1 more
- map3k20b: (decreased occurrence) map3k20b<zf4005/zf4005> (AB) ZDB-PUB-230712-35; (decreased linear velocity) map3k20b<zf4005/zf4005> (AB) ZDB-PUB-230712-35
- mbnl2: (increased occurrence) mbnl2<b1360/b1360> ZDB-PUB-210616-20
- mbnl3: (increased occurrence) mbnl3<b1361/b1361> ZDB-PUB-210616-20
- mfge8a: (decreased occurrence) AB + MO1-mfge8a ZDB-PUB-230215-35; (decreased occurrence) AB + MO1-mfge8a + MO4-tp53 ZDB-PUB-230215-35
- mfn2: (decreased occurrence) mfn2<hu3528/hu3528> ZDB-PUB-130712-16
- mmp16a: (decreased frequency) mmp16a<a301/a301> ZDB-PUB-190402-7; (increased spatial extent of a process) mmp16a<a301/a301> ZDB-PUB-190402-7; (increased linear velocity) mmp16a<a301/a301> ZDB-PUB-190402-7
- mmp16b: (increased spatial extent of a process) mmp16b<a302/a302> ZDB-PUB-190402-7; (increased linear velocity) mmp16b<a302/a302> ZDB-PUB-190402-7; (decreased frequency) mmp16b<a302/a302> ZDB-PUB-190402-7
- mrps18b: (absent process) WT + MO1-mrps18b ZDB-PUB-200624-6
- mtm1: (decreased process quality) mtm1<zf711/zf711> ZDB-PUB-220720-7
- myh7l: (decreased rate) myh7l<xu093/+> ZDB-PUB-211224-12
- mymk: (decreased efficacy) mymk<oz17/oz17> ZDB-PUB-200403-48
- neflb: (decreased occurrence) WT + MO2-neflb ZDB-PUB-200521-4
- nfixa: (decreased process quality) AB + MO1-nfixa ZDB-PUB-161124-2
- npy: (increased occurrence) npy<ct811/ct811> (AB/TL) ZDB-PUB-171212-4
- nr3c1: (decreased occurrence) nr3c1<s357/s357> ZDB-PUB-121102-24
- nr4a2a: (decreased linear velocity) nr4a2a<ot511/ot511> ZDB-PUB-241014-1
- nr4a2b (nuclear receptor subfamily 4, group A, member 2b): (decreased linear velocity) nr4a2b<ot512/ot512> ZDB-PUB-241014-1
- ntm: (increased frequency) ntm<a308/a308> ZDB-PUB-190402-7
- nts: (decreased rate) nts<biu18/biu18> ZDB-PUB-190429-8
- parlb: (decreased frequency) parlb<ot510/ot510> ZDB-PUB-210307-12
- pks1: (decreased occurrence) pks1<mss101/mss101> (AB) ZDB-PUB-190613-8
- plcl1: (increased frequency) plcl1<a323/a323> ZDB-PUB-190402-7
- pnpla2: (decreased linear velocity) pnpla2<ecn8/ecn8> (AB) ZDB-PUB-210611-8
- prdx3: (decreased duration) AB + CRISPR5-prdx3 ZDB-PUB-240606-5; (decreased linear velocity) AB + CRISPR5-prdx3 ZDB-PUB-240606-5
- psen1: (decreased distance swimming behavior) psen1<hu2547/hu2547> (TL) ZDB-PUB-130201-7
- ptprfa: (decreased linear velocity) ptprfa<a316/a316> ZDB-PUB-190402-7; (increased frequency) ptprfa<a316/a316> ZDB-PUB-190402-7; (decreased spatial extent of a process) ptprfa<a316/a316> ZDB-PUB-190402-7
- ptprfb: (increased frequency) ptprfb<a317/a317> ZDB-PUB-190402-7; (decreased spatial extent of a process) ptprfb<a317/a317> ZDB-PUB-190402-7; (decreased linear velocity) ptprfb<a317/a317> ZDB-PUB-190402-7
- pycr1a: (decreased linear velocity) pycr1a<cy51/cy51> (AB) ZDB-PUB-190517-1
- rgs6: (decreased frequency) rgs6<a318/a318> ZDB-PUB-190402-7
- ric1: (decreased rate) ric1<m641/m641> (AB) ZDB-PUB-200115-5; (decreased rate) ric1<m713/m713> (AB) ZDB-PUB-200115-5; (decreased rate) ric1<m715/m715> (AB) ZDB-PUB-200115-5
- rnf213a (ring finger protein 213a): (decreased rate) WT + MO2-rnf213a ZDB-PUB-151105-6
- rragca: (decreased efficacy) rragca<xu087/xu087> (WIK) ZDB-PUB-210603-33
- sacs (sacsin molecular chaperone): (decreased linear velocity) sacs<irc1/irc1> ZDB-PUB-210828-33
- satb1a: (decreased linear velocity) satb1a<a321/a321> ZDB-PUB-190402-7; (decreased spatial extent of a process) satb1a<a321/a321> ZDB-PUB-190402-7; (decreased frequency) satb1a<a321/a321> ZDB-PUB-190402-7
- satb1b: (decreased frequency) satb1b<a322/a322> ZDB-PUB-190402-7; (decreased linear velocity) satb1b<a322/a322> ZDB-PUB-190402-7; (decreased spatial extent of a process) satb1b<a322/a322> ZDB-PUB-190402-7
- satb2 (SATB homeobox 2): (decreased frequency) satb2<a325/a325> ZDB-PUB-190402-7
- sbno1 (strawberry notch homolog 1 (Drosophila)): (decreased spatial extent of a process) sbno1<a214/a214> ZDB-PUB-190402-7; (decreased linear velocity) sbno1<a214/a214> ZDB-PUB-190402-7; (decreased frequency) sbno1<a214/a214> ZDB-PUB-190402-7; 1 more
- scn1lab: (increased duration) scn1lab<s3031/s3031> ZDB-PUB-210605-3; (decreased linear velocity) scn1lab<s3031/s3031> ZDB-PUB-210605-3; (increased magnitude) scn1lab<zu1/zu1> ZDB-PUB-200307-9; 4 more
- scxa: (decreased process quality) scxa<kg170/kg170> (AB) ZDB-PUB-190518-9
- shank2b: (increased linear velocity) shank2b<zf3937/zf3937> (TU) ZDB-PUB-230212-31
- shisa9a: (decreased spatial extent of a process) shisa9a<a218/a218> ZDB-PUB-190402-7; (decreased linear velocity) shisa9a<a218/a218> ZDB-PUB-190402-7; (increased occurrence) shisa9a<a218/a218> ZDB-PUB-190402-7
- shisa9b: (decreased spatial extent of a process) shisa9b<a219/a219> ZDB-PUB-190402-7; (decreased linear velocity) shisa9b<a219/a219> ZDB-PUB-190402-7; (increased occurrence) shisa9b<a219/a219> ZDB-PUB-190402-7
- slc1a2b: (decreased process quality) slc1a2b<zh7/zh7> ZDB-PUB-211101-7; (irregular duration) slc1a2b<zh7/zh7> ZDB-PUB-211101-7
- slc25a46 (solute carrier family 25 member 46): (disrupted) WT + MO1-slc25a46 ZDB-PUB-150715-10
- slc39a8: (decreased occurrence) slc39a8<stl583/+> (AB) ZDB-PUB-181012-5; (decreased occurrence) slc39a8<stl583/stl583> (AB) ZDB-PUB-181012-5
- slc7a5: (increased occurrence) slc7a5<tup1b/tup1b> (NHGRI-1) ZDB-PUB-201218-6
- smn1: (decreased rate) ml2Tg + MO1-smn1 ZDB-PUB-170131-8; (process quality) smn1<fh229/fh229> (AB/TL) ZDB-PUB-171025-5; (decreased process quality) smn1<fh229/fh229> (AB/TL) ZDB-PUB-171025-5
- smyhc1: (decreased linear velocity) smyhc1<mb18/mb18> ZDB-PUB-200110-5
- snap91a: (increased frequency) snap91a<a337/a337> ZDB-PUB-190402-7; (decreased spatial extent of a process) snap91a<a337/a337> ZDB-PUB-190402-7; (decreased linear velocity) snap91a<a337/a337> ZDB-PUB-190402-7; 1 more
- sox6: (decreased process quality) AB + MO1-sox6 ZDB-PUB-161124-2
- spegb: (decreased process quality) spegb<hsc192/hsc192> (AB) ZDB-PUB-220317-6
- sst1.1: (increased rate) sst1.1<icm40/icm40> ZDB-PUB-201002-90
- stac3 (SH3 and cysteine rich domain 3): (process quality) stac3<mi34/mi34> ZDB-PUB-130709-4; (decreased process quality) stac3<mi34/mi34> + MO2-stac3 ZDB-PUB-130709-4; (decreased process quality) WT + MO2-stac3 ZDB-PUB-130709-4
- stim2a: (increased occurrence) stim2a<waw303/waw303> ZDB-PUB-200902-2
- stim2b: (increased occurrence) stim2b<waw301/waw301> (AB) ZDB-PUB-200528-3; (increased linear velocity) stim2b<waw301/waw301> (AB) ZDB-PUB-200528-3; (occurrence) stim2b<waw301/waw301> (AB) ZDB-PUB-200528-3
- syngap1a: (increased spatial extent of a process) syngap1a<a370/a370> ZDB-PUB-190402-7; (increased linear velocity) syngap1a<a370/a370> ZDB-PUB-190402-7
- syngap1b: (increased occurrence) syngap1b<tup1a/+> (NHGRI-1) ZDB-PUB-201218-6; (increased linear velocity) syngap1b<a371/a371> ZDB-PUB-190402-7; (increased spatial extent of a process) syngap1b<a371/a371> ZDB-PUB-190402-7
- tatdn1: (process quality) AB + MO1-tatdn1 ZDB-PUB-121206-10; (process quality) AB + MO2-tatdn1 ZDB-PUB-121206-10
- tle3a: (increased linear velocity) tle3a<a349/a349> ZDB-PUB-190402-7; (decreased occurrence) tle3a<a349/a349> ZDB-PUB-190402-7; (increased spatial extent of a process) tle3a<a349/a349> ZDB-PUB-190402-7; 1 more
- tle3b: (increased spatial extent of a process) tle3b<a350/a350> ZDB-PUB-190402-7; (decreased occurrence) tle3b<a350/a350> ZDB-PUB-190402-7; (increased linear velocity) tle3b<a350/a350> ZDB-PUB-190402-7; 1 more
- tmod4: (decreased speed) tmod4<pc20/pc20> ZDB-PUB-141008-5
- tmtc1: (increased spatial extent of a process) tmtc1<a351/a351> ZDB-PUB-190402-7; (increased linear velocity) tmtc1<a351/a351> ZDB-PUB-190402-7
- trappc11: (decreased occurrence) AB + MO1-trappc11 ZDB-PUB-230226-32
- trmu: (behavioral quality of a process) trmu<zf3047/zf3047> ZDB-PUB-180824-10; (decreased occurrence) trmu<zf3047/zf3047> ZDB-PUB-180824-10
- tsc2: (decreased occurrence) tsc2<vu242/vu242> (TL) ZDB-PUB-180605-2; (decreased occurrence) tsc2<vu242/vu242> ZDB-PUB-190127-19
- vrk2: (increased linear velocity) vrk2<a363/a363> ZDB-PUB-190402-7; (increased spatial extent of a process) vrk2<a363/a363> ZDB-PUB-190402-7; (decreased frequency) vrk2<a363/a363> ZDB-PUB-190402-7
- wrn: (decreased linear velocity) wrn<cq217/cq217> (AB) ZDB-PUB-250131-4
- zgc:100846: (process quality) AB + MO2-zgc:100846 ZDB-PUB-130708-33; (process quality) AB + MO1-zgc:100846 ZDB-PUB-130708-33
- znf536 (zinc finger protein 536): (increased occurrence) znf536<a211/a211> ZDB-PUB-190402-7
